REXO1L6P (Homo sapiens): relations recorded in curated interaction databases

REXO1L6P interacts with REL (BioGRID) [PMID 25416956]; TCF4 (BioGRID) [PMID 25416956]; TEX11 (BioGRID) [PMID 25416956]; TRAF4 (BioGRID) [PMID 25416956].